Set: TG(22:0/24:1(15Z)/20:4(8Z,11Z,14Z,17Z))
Species: Homo sapiens
Database: Harmonizome dataset HMDB Metabolites of Enzymes
Link: http://www.hmdb.ca/metabolites/HMDB46626
Set type: metabolite
Association: protein-metabolite associations by manual literature curation
Measurement: association by literature curation

Genes (34):
SLC27A1 CPT1B MOGAT3 APOC3 PNPLA3 APOE LPL APOA5 LIPA LIPE PNLIPRP1 DGAT1 CES1 PNPLA4 LIPC APOA4 CD36 MOGAT2 APOA1 CEL PNLIP CPT1A CPT2 CETP PNLIPRP2
P4HB DGAT2 MTTP APOB LIPG MGLL PLB1 MOGAT1 LIPF
